Relations of Homo sapiens TRAPPC12 in MSigDB transcription factor motif sets, through Pathway Commons

TRAPPC12 has its expression controlled by EGR1; EGR2; EGR3; ELF1; GABPA; GABPB2; SP1.